Organism: Homo sapiens
Source: Harmonizome dataset GO Cellular Component Annotations 2015
Set type: cellular component

Genes (90):
SKI CDK9 NBN RPAIN NSMCE2 NR2C1 DAXX ATR HIPK1 SMC5 MAX WDFY3 RB1 UBN1 SUMO1 RNF4 RDM1 SENP2 TERT RGS14 PATL1 MAPK7 KAT6A TRIM27 USP7
TOP3A SPTBN4 EIF4ENIF1 ISG20 SATB1 MKNK2 HIPK2 RAD51 TCF7L2 TP53 ANKRD2 UBE2I TOPORS SQSTM1 TRIM16 KLHL20 RPA1 PARK7 SUMO3 CBX5 N4BP1 CHEK2 PML SP100 EIF3E
HIRA PIAS1 RPA2 TDP2 RNF6 CIITA SMC6 CASP8AP2 ZBTB16 PPARGC1A SP3 TRIM8 MLIP ELF4 CHFR TP53INP2 SIRT1 NFE2 SUMO2 IKBKE DAPK3 CIART PIAS2 MORC3 MTOR
ATRX BMAL1 PIAS4 SRSF2 TOPBP1 LRCH4 SP140 TDG RFWD3 ZMYM2 BLM TP53INP1 PTEN HIPK3 THAP1

Set: pml body
A class of nuclear body; they react against SP100 auto-antibodies (PML, promyelocytic leukemia); cells typically contain 10-30 PML bodies per nucleus; alterations in the localization of PML bodies occurs after viral infection. (Gene Ontology, GO_0016605)
Link: http://amigo.geneontology.org/amigo/term/GO:0016605
